Organism: Arabidopsis thaliana
Source: Gene Ontology annotations
Aspect: biological process
Evidence codes: IEA electronic annotation

Genes annotated directly (1):
- AT5G16210 (HEAT repeat-containing protein): involved in, IEA

GO term: intracellular cholesterol transport
The directed movement of cholesterol, cholest-5-en-3-beta-ol, within cells.
Identifier: GO:0032367
Parent terms: is a cholesterol transport; is a intracellular sterol transport
